CFL1P1 (Homo sapiens): relations recorded in MSigDB transcription factor motif sets

CFL1P1 has its expression controlled by ELK1; IRF7.